Organism: Homo sapiens
Source: ChEA3, Enrichr query co-occurrence library
Content: the 300 genes that most often appear with the factor in gene lists submitted for enrichment analysis

Co-occurring genes (296):
LRIG1, EGR1, AURKB, BHLHE40, FANCA, HELLS, ASPM, MKI67, CHEK2, CDK1, NUF2, CENPF, MAD2L1, DEPDC1B, BLM, CENPE, PRIM1, ATAD5, HOOK2, PLK4, KIF11, CCNA2, TOP2A, DLGAP5, NDC80,
HOOK1, DTL, FOS, MELK, ANLN, KIF15, BIRC5, EXO1, NCOA3, CDKN3, TTK, PBK, PIMREG, CDC7, BUB1, DSCC1, BUB1B, RAD51AP1, ARHGAP11A, HMGB2, PCLAF, MCM3, RFC3, CCNB2, KNL1,
LMNB1, MRPL36, KIF20B, MCM6, UBE2C, CDCA2, NCAPG2, DDIAS, RTKN2, PLK1, TICRR, MCM10, NCAPG, CDCA7, CDC20, XRCC2, MYB, MCM4, KNTC1, NEK2, KIF2C, STMN1, ATAD2, CEP55, SACK1D,
CENPA, SOAT2, ECT2, RFC4, PDPK1, ESCO2, E2F7, POLK, UBE2T, ZWINT, CKS2, KIF20A, KIF14, PRC1, DDIT4, CDCA5, CDC25A, TMPO, TMEM97, RRM2, SMC2, VSIG2, ESPL1, E2F2, GINS2,
CENPU, ID1, PHGDH, PXDN, ERCC6L, BRCA1, SGO1, SPC25, SMC4, FBXO5, CDC45, UHRF1, CCNE2, CDC25C, PARPBP, NUSAP1, NEIL3, TRAIP, OIP5, RAD54L, CCNB1, GINS4, DIAPH3, MND1, DEPDC1,
SGO2, PCDHB16, KIF4A, CDKN1A, CENPI, ABCB1, MMS22L, SLC25A15, CDCA8, CADPS2, CENPK, TPX2, FANCI, CEP128, CCN2, MCM7, HMMR, NEMP1, SKA3, DDR2, FOXM1, ASF1B, CENPW, ZNF107, CDT1,
SPC24, MSH6, MYBL2, CKAP2L, RRM1, POLE2, HJURP, VRK1, CCDC150, STIL, MCM5, KPNA2, E2F8, PKN1, PSAT1, FANCD2, CENPH, SKA1, ZGRF1, COLEC11, ID2, NREP, NCAPH, EZH2, DNA2,
DUSP12, CIP2A, CDCA3, SHCBP1, SGK1, POLR2D, MYBL1, BARD1, WDR76, WDHD1, JUN, MYC, CHAF1A, CHD6, PRNP, CLSPN, CPAP, MIS18A, GPSM2, CHEK1, SPDL1, CDC6, CEP152, CIT, CKAP2,
DPYSL2, SPAG5, ZNF367, GINS1, TK1, THBS1, PCNA, FZD9, KIF23, GTSE1, TROAP, KIFC1, CXCR4, SERPINB8, RFC5, KIF18A, INSIG1, CENPM, FEN1, PLPPR3, E2F1, TXNIP, TYMS, IRS2, HASPIN,
CHAF1B, BRCA2, BCL11A, SLC7A5, LRP8, IMPA2, MTFR2, COCH, MGST1, CITED2, DUSP6, TRIP13, ZNF91, AURKA, LRRCC1, DUSP4, SLC22A5, FIGNL1, PTTG1, MSH2, TEDC2, RMI2, SLC39A10, POLR1B, IQGAP3,
GMNN, BORA, SASS6, TIMELESS, CCNF, FAM111B, ID3, RMI1, PLK2, MAP2K6, VASH2, RACGAP1, POLA2, CDK6, ORC6, H2AX, GNPDA1, DEK, PBX1, INSL6, POLA1, INCENP, MLF2, WEE1, RNASEH2A,
ZNF273, PTP4A3, RAD51, ZWILCH, FANCB, FADS1, SP4, CENPQ, DNMT3B, NASP, TOPBP1, PRIM2, FHL2, PKIA, CKS1B, TACC3, KIF18B, ZNF678, MAP1B, MCM8, CNTN1

Transcription factor: ZNF519 (zinc finger protein 519)
